PFOCR Pathway Figure Associations 2024
Organism: Homo sapiens
Source: Harmonizome
Sets of genes/proteins extracted from pathway figures in research publications using optical character recognition, updated for 2024

## PMC3078523__F2
Heme Oxygenase-1, a Critical Arbitrator of Cell Death Pathways in Lung Injury and Disease (Pathway Figure Optical Character Recognition, )
Genes: BAD, BAX, BID, FASLG

## PMC3203793__F6
Molecular modulation of peripheral myelination by the Sirt2/Par-3/aPKC pathway (Pathway Figure Optical Character Recognition, )
Genes: APC, GSK3B, SIRT2

## PMC3089562__F7
Proposed model of how endocardial Jarid2 expression regulates myocardial development (Pathway Figure Optical Character Recognition, )
Genes: CCND1, ERBB2, ERBB4, JARID2, NOTCH1, NRG1

## PMC2828612__F1
Putative mechanism by which the UPS acts downstream of BDNF/TrkB signaling to ultimately regulate Alpha-synuclein aggregation (Pathway Figure Optical Character Recognition, )
Genes: BDNF, FADD, FAS

## PMC2769198__F2
Smad4: gatekeeper gene in head and neck squamous cell carcinoma (Pathway Figure Optical Character Recognition, )
Genes: EGF, HGF, SMAD4

## PMC2696359__F1
TNF-Induced MAP Kinase Activation Oscillates in Time (Pathway Figure Optical Character Recognition, )
Genes: CDC37, MALT1, TNF, TRADD, TRAF1, TRAF2

## PMC2847023__F3
Vitamin D3-driven signals for myeloid cell differentiation - Implications for differentiation therapy (Pathway Figure Optical Character Recognition, )
Genes: CD14, EBP, VDR

## PMC2857326__F7
TGFB induces apoptosis in human B cells via transcriptional regulation of BIK and BCL-XL (Pathway Figure Optical Character Recognition, )
Genes: BAX, BCR, BIK, FADD, FAS, TGFBR3

## PMC2712666__F3
TNF superfamily: costimulation and clinical applications (Pathway Figure Optical Character Recognition, )
Genes: CD27, CD70, PI3, TRAF2

## PMC2956378__F7
Thrombin-induced ET-1 secretion in RPE is rho/ROCK1/2 dependent (Pathway Figure Optical Character Recognition, )
Genes: GATA2, GATA4, ROCK1, ROCK2

## PMC2806747__F1
TLR4 signaling pathway can be activated via GAG fragments requiring CD44 and MyD88 or through LPS, which requires MyD88, LBP, and CD14 (Pathway Figure Optical Character Recognition, )
Genes: CD14, CD44, IL1B, LBP, MYD88

## PMC3069932__F9
Proposed role of Nodal in human placental development and mechanism of Nodal-regulated trophoblast invasion (Pathway Figure Optical Character Recognition, )
Genes: MMP2, NODAL, SMAD2, SMAD3

## PMC3248179__F2
Evi1 forms a bridge between the epigenetic machinery and signaling pathways (Pathway Figure Optical Character Recognition, )
Genes: MTOR, PDK2, PTEN, RHEB, TSC2

## PMC3170087__F4
dsRNA sensors and plasmacytoid dendritic cells in host defense and autoimmunity (Pathway Figure Optical Character Recognition, )
Genes: FADD, IRF3, TRAF3

## PMC2756767__F2
Use of nuclear magnetic resonance-based metabolomics in detecting drug resistance in cancer (Pathway Figure Optical Character Recognition, )
Genes: FAS, HK1, HK2

## PMC3196210__F2
Relationships of different neurons in the striatum and neurotransmitter signaling involved in interval timing (Pathway Figure Optical Character Recognition, )
Genes: BDNF, GC, GPI, NACA

## PMC2915874__F3
ER-activated postreceptor mechanisms (Pathway Figure Optical Character Recognition, )
Genes: EGFR, HBEGF, SRC

## PMC3141633__F3
Genes identified in the TGF beta pathway (Pathway Figure Optical Character Recognition, )
Genes: FRK, FST, IFNG, LTB, PPIA

## PMC2918404__F8
Osteogenic Transcription Factor Runx2 Regulates Components of the Fibroblast Growth Factor/Proteoglycan Signaling Axis in Osteoblasts (Pathway Figure Optical Character Recognition, )
Genes: FGF2, FGFR1, RUNX2

## PMC3170128__F5
Innate and adaptive immune responses to cell death (Pathway Figure Optical Character Recognition, )
Genes: CAT, HMGB1, NLRP3, TXNIP

## PMC2801866__F3
Thrombospondin-1 (TSP1) binds to two receptors on endothelial cells that inhibit NO signaling (Pathway Figure Optical Character Recognition, )
Genes: CD36, CD47, FYN, SRC

## PMC3001241__F1
MHC class II antigen processing pathways containing P (Pathway Figure Optical Character Recognition, )
Genes: CD4, CIITA, CTSB

## PMC2769199__F8
Selective modulation of TLR4-activated inflammatory responses by altered iron homeostasis in mice (Pathway Figure Optical Character Recognition, )
Genes: IRF3, MAL, MYD88, TLR2, TLR3, TLR4

## PMC2745384__F6
RCAN1 mediated regulation of cell proliferation and apoptosis: Schematic shows that GC-dependent GR activation and subsequent MAP kinase-dependent phosphorylation enables GR binding to GRE sequences on target genes (Pathway Figure Optical Character Recognition, )
Genes: GC, RCAN1, RCAN2, RCAN3

## PMC3109595__F5
Gene regulatory network model for specification of the skeletogenic mesoderm lineage (Pathway Figure Optical Character Recognition, )
Genes: ALX1, ERG, FOXN2, FOXN3, NRL

## PMC2896660__F2
Placing datasets into a functional context using pathway analysis (Pathway Figure Optical Character Recognition, )
Genes: APP, MB, RPS24

## PMC2849133__F4
Main targets of RhoA and ROCK, involved in organization of the cytoskeleton (Pathway Figure Optical Character Recognition, )
Genes: GFAP, LIMK2, RHOA

## PMC3203674__F1
Coronin 2A-dependent LXR transrepression pathway in macrophages (Pathway Figure Optical Character Recognition, )
Genes: HDAC3, JUN, SENP3, TLR2, TLR4

## PMC2859499__F7
TAK1·TAB2·NLK complex negatively regulating canonical Wnt pathway (Pathway Figure Optical Character Recognition, )
Genes: LEF1, NLK, TAB2

## PMC3248218__F3
NUAK2: an emerging acral melanoma oncogene (Pathway Figure Optical Character Recognition, )
Genes: MTOR, NUAK2, RHEB, TSC1, TSC2

